thigmotropism
Danio rerio, Gene Ontology annotations

The movement of an organism, or part of an organism, such as leaves or tendrils, in response to a touch stimulus, usually toward or away from it.

Identifier: GO:0009652
Parent terms: is a tropism; is a response to mechanical stimulus
Aspect: biological process
Evidence codes: IMP mutant phenotype

Genes annotated directly (1):
- piezo2b (piezo-type mechanosensitive ion channel component 2b): acts upstream of or within, IMP PMID:24155313
